Gene set: PMC10245467-mmc3.pdf-139-ZNF551 ZNF551
Species: Homo sapiens
Database: Enrichr library Rummagene transcription factors
Study: PMC10245467
Set type: gene sets mined from supplementary tables of open-access papers
Resource: https://rummagene.com/

Genes (52):
- ANAPC16 (anaphase promoting complex subunit 16)
- AP1B1 (adaptor related protein complex 1 subunit beta 1)
- ARID5A (AT-rich interaction domain 5A)
- ATP1B3 (ATPase Na+/K+ transporting subunit beta 3)
- ATRN (attractin)
- CDH3 (cadherin 3)
- COX4I1 (cytochrome c oxidase subunit 4I1)
- CSTF3 (cleavage stimulation factor subunit 3)
- CTSL (cathepsin L)
- CTSV (cathepsin V)
- CXCR3 (C-X-C motif chemokine receptor 3)
- ELP5 (elongator acetyltransferase complex subunit 5)
- ENO3 (enolase 3)
- FBXL2 (F-box and leucine rich repeat protein 2)
- FBXO47 (F-box protein 47)
- FOXO3 (forkhead box O3)
- GCHFR (GTP cyclohydrolase I feedback regulator)
- GRIN2D (glutamate ionotropic receptor NMDA type subunit 2D)
- HNRNPD (heterogeneous nuclear ribonucleoprotein D)
- JADE1 (jade family PHD finger 1)
- LYRM2 (LYR motif containing 2)
- MAP2K6 (mitogen-activated protein kinase kinase 6)
- MAP3K11 (mitogen-activated protein kinase kinase kinase 11)
- MAP9 (microtubule associated protein 9)
- MRPL27 (mitochondrial ribosomal protein L27)
- MUC3A (mucin 3A, cell surface associated)
- MUC3B (mucin 3B, cell surface associated)
- NSD1 (nuclear receptor binding SET domain protein 1)
- OCA2 (OCA2 melanosomal transmembrane protein)
- OR5W2 (olfactory receptor family 5 subfamily W member 2)
- PHGDH (phosphoglycerate dehydrogenase)
- PLA1A (phospholipase A1 member A)
- POU4F3 (POU class 4 homeobox 3)
- PRR22 (proline rich 22)
- RELL1 (RELT like 1)
- RFNG (RFNG O-fucosylpeptide 3-beta-N-acetylglucosaminyltransferase)
- SELENOT (selenoprotein T)
- SERINC5 (serine incorporator 5)
- SP140 (SP140 nuclear body protein)
- SP140L (SP140 like nuclear body protein)
- TECPR1 (tectonin beta-propeller repeat containing 1)
- TEX30 (testis expressed 30)
- TMEM9 (transmembrane protein 9)
- TSPAN4 (tetraspanin 4)
- TTC3 (tetratricopeptide repeat domain 3)
- URM1 (ubiquitin related modifier 1)
- VDAC2 (voltage dependent anion channel 2)
- WBP1 (WW domain binding protein 1)
- WDR35 (WD repeat domain 35)
- YWHAE (tyrosine 3-monooxygenase/tryptophan 5-monooxygenase activation protein epsilon)
- ZER1 (zyg-11 related cell cycle regulator)
- ZNF878 (zinc finger protein 878)
